microRNA set: mir-643
Organism: Homo sapiens
Source: miEAA, miRBase Family precursor

microRNAs (1):
- hsa-mir-643
